# negative regulation of neural precursor cell proliferation (GO:2000178)

Organism: Mus musculus
Source: miEAA, GO Annotations indirect mature

microRNAs (11):
- mmu-let-7b-5p
- mmu-miR-122-5p
- mmu-miR-17-5p
- mmu-miR-24-3p
- mmu-miR-291a-3p
- mmu-miR-294-5p
- mmu-miR-295-5p
- mmu-miR-297a-5p
- mmu-miR-362-5p
- mmu-miR-7a-5p
- mmu-miR-7b-5p
